activation of GTPase activity
Rattus norvegicus, Gene Ontology annotations

Any process that initiates the activity of an inactive GTPase through the replacement of GDP by GTP.

Identifier: GO:0090630
Parent terms: is a positive regulation of GTPase activity
Aspect: biological process
Evidence codes: IDA direct assay; ISS sequence or structural similarity

Genes annotated directly (5):
- Iqsec3 (IQ motif and Sec7 domain ArfGEF 3): involved in, IDA PMID:21198641
- Ralgapa1 (Ral GTPase activating protein catalytic subunit alpha 1): involved in, ISS
- Ralgapa2 (Ral GTPase activating protein catalytic subunit alpha 2): involved in, IDA PMID:19520869
- Ralgapb (Ral GTPase activating protein non-catalytic subunit beta): involved in, IDA PMID:19520869
- Sipa1l1 (signal-induced proliferation-associated 1 like 1): involved in, IDA PMID:11502259
